Organism: Homo sapiens
Source: MSigDB 2026.2.Hs, GO biological process

Members (549):
ABCA12 ABI2 ACADVL ACER1 ACTA2 ACTL8 ACVR1 ACVR2B ACVRL1 ADAM7 ADAM9 ADD1 AFDN AJAP1 AKR1C1 AKR1C2 AKR1C3 AKT1 AKT2 ALDOC ALOX15B AMOTL2 ANKRD24 ANXA1 ANXA4
ANXA7 APOLD1 AQP3 ARX ASAH1 ASCL1 ATF4 ATOH8 BAD BASP1 BCCIP BCR BDH2 BFSP1 BLTP1 BMAL1 BMP2 BMP4 BMP5 BMP6 BMPR2 BTG1 CAMSAP3 CASP14 CASP3
CASP6 CAV1 CBFA2T2 CBR1 CCDC78 CCDC88C CCNO CD24 CD34 CD63 CDC42 CDH2 CDH3 CDH5 CDHR2 CDK1 CDK6 CDSN CDX2 CEACAM1 CEBPB CEP152 CEP63 CERS3 CES1
CHRD CITED1 CLDN1 CLDN3 CLDN5 CLIC4 CLOCK CLRN2 CNN3 COL18A1 COL4A1 COPS3 CPS1 CPT1A CRYGD CSTA CTNNB1 CTSB CUL3 CYP1A1 CYP27B1 DAB2 DACT2 DCHS2 DEUP1
DHRS9 DLL1 DLX3 DMBT1 DMRT1 DNPH1 DSG1 DSG2 DSP DSPP E2F4 E2F7 E2F8 EDF1 EDN1 EDNRA EFNA5 EHF ENAM EPHA2 ERBB4 ERBIN ERCC2 ERCC3 EREG
ERRFI1 ESRP1 ETV4 EVPL EXPH5 EXTL3 EZR F11R F2RL1 FAT4 FBN1 FER FGF2 FGF8 FGFR2 FLG FLNA FN3K FOXB1 FOXC1 FOXE3 FOXH1 FOXI3 FOXJ1 FOXJ2
FOXN1 FOXP3 FSTL1 FZD7 GATA1 GATA3 GATA4 GATA5 GATA6 GDF2 GDF3 GDNF GLI1 GLI2 GREM1 GRHL2 GRXCR1 GSK3A GSK3B GSTA1 GSTA2 GSTK1 GSTM3 HDAC1 HDAC2
HES1 HEY1 HEY2 HNRNPH3 HOXA7 HPSE HSF4 ICAM1 ID2 IFNG IFT22 IFT27 IKBKB IL13 IL17A IL1B IL20 IL6ST INSM1 IPO7 IQGAP1 IRF6 ITGA2 IVL JAG1
JAG2 KCNQ1 KCTD10 KDF1 KDM5B KDM6B KDR KLF15 KLF7 KLK5 KRT1 KRT10 KRT12 KRT13 KRT14 KRT15 KRT16 KRT17 KRT19 KRT2 KRT20 KRT23 KRT24 KRT25 KRT26
KRT27 KRT28 KRT3 KRT31 KRT32 KRT33A KRT33B KRT34 KRT35 KRT36 KRT37 KRT38 KRT39 KRT4 KRT40 KRT5 KRT6A KRT6B KRT6C KRT7 KRT71 KRT72 KRT73 KRT74 KRT75
KRT76 KRT77 KRT78 KRT79 KRT80 KRT81 KRT82 KRT83 KRT84 KRT85 KRT86 KRT9 KRTAP6-1 KRTAP6-2 KRTAP6-3 LATS1 LBH LEF1 LGALS3 LHX1 LIF LIPK LIPM LIPN LORICRIN
LTA4H LUZP1 MACROH2A1 MACROH2A2 MAF MAFB MAFF MAFG MAGI1 MAGI2 MAP1B MARVELD2 MCIDAS MED1 MEF2C MESP1 MET MIR1-1 MIR10A MIR125B1 MIR150 MIR181A2 MIR181B1 MIR18B MIR199B
MIR200C MIR204 MIR21 MIR29B1 MIR302A MIR34A MIR495 MIR518B MIR541 MIR99B MMP9 MNX1 MSI1 MSN MSX1 MTSS1 MYADM MYO1E MYO3B MYO6 MYO9A NCOA3 NEUROD1 NEUROG3 NF2
NFE2L1 NFIB NFKBIZ NHERF1 NKX6-1 NME2 NOTCH1 NOTCH2 NOTCH4 NPHS1 NPHS2 NPPC NPR2 NPY NR2F2 NR5A2 NRBP1 NRG1 NRP1 NTF4 NTRK1 NUMA1 OPHN1 OPN3 OSR1
OVOL1 OVOL2 OVOL3 PAFAH1B1 PAX2 PAX4 PAX6 PAX8 PCK1 PCK2 PCNA PDE2A PDE4D PDGFB PDPK1 PDPN PDX1 PDZD7 PECAM1 PERCC1 PGK1 PI3 PIH1D1 PIP5K1A PITX2
PKHD1 PKP1 PLAAT1 PLAAT3 PLCB1 PLEC PLK4 PLS1 PODXL POF1B POU2F3 PPARG PPP1R16B PPP3CA PRKCH PRKX PROC PROM1 PROX1 PROX2 PTER PTK6 PTPRO PYY RAB10
RAB13 RAB25 RAP1A RAP1B RAP1BL RAP2C RAPGEF1 RAPGEF2 RAPGEF3 RARA RBPJ RDX REG3A REG3G REST RFX3 RFX6 RHBDF2 RHCG RHEB RHOA RHOB RILPL1 RILPL2 ROBO4
ROCK1 ROCK2 ROS1 RPTOR S100A7 S1PR1 S1PR2 S1PR3 SALL1 SCEL SCRIB SCUBE1 SCX SERPINE1 SETSIP SFN SFRP4 SGPP1 SH3BP1 SHOC2 SIPA1L3 SIX1 SIX2 SIX3 SLC39A2
SLC44A4 SLC4A7 SLC9A2 SMAD2 SMAD4 SMO SOD1 SOX11 SOX17 SOX18 SOX4 SOX8 SOX9 SPINK5 SPINT2 SPRED1 SPRED2 SPRED3 SPRR1A SPRR1B SPRR2B SPRR2E SPRR2F SPRR2G SPRR3
SPRR5 SPRY1 SPRY2 SPTBN4 SRC SRSF6 ST14 STAT1 STC1 STRC STX2 SULT1B1 SULT2B1 SYNE4 TAGLN TAGLN2 TBX1 TCF21 TDRD7 TGFB1 TGFB2 TGM1 TGM3 TIE1 TJP1
TJP2 TJP3 TLR9 TMEM100 TMEM132E TMEM79 TMOD1 TNF TNFRSF1A TOLLIP TP73 TPP1 TPRN TRIM16 TST TUBB TXNIP UGCG UPK1A UPK1B UPK2 UPK3A USH1C USH2A VCL
VDAC1 VDR VEGFA VEZF1 VIL1 VSIG1 WFDC2 WHRN WNT11 WNT16 WNT5A WNT5B WNT7A WNT7B WT1 YAP1 ZBED2 ZDHHC21 ZDHHC7 ZEB1 ZFP36 ZFP36L1 ZNF703 ZNF800

Gene set: GOBP_EPITHELIAL_CELL_DIFFERENTIATION
epithelial cell differentiation
Exact source: GO:0030855
